# ureter development

Organism: Homo sapiens
Source: Harmonizome dataset GO Biological Process Annotations 2023
Set type: biological process
Association: gene-biological process associations from curated gene annotations
Measurement: association by literature curation

The process whose specific outcome is the progression of the ureter over time, from its formation to the mature structure. The ureter is a muscular tube that transports urine from the kidney to the urinary bladder or from the Malpighian tubule to the hindgut. (Gene Ontology, GO_0072189)

Genes (7):
FOXF1 NPHP3 OXSR1 PAX2 SOX17 SOX8 TBX18

Link: http://amigo.geneontology.org/amigo/term/GO_0072189
